Organism: Danio rerio
Source: ZFIN single-gene phenotypes, by affected structure or process
Aspect: biological process

Genes whose perturbation gives this phenotype (1):
- rpl11 (ribosomal protein L11): (disrupted) rpl11<hi3820bTg/hi3820bTg> ZDB-PUB-101201-41; (disrupted) rpl11<hi3820bTg/+> (AB) ZDB-PUB-101201-41

Phenotype: regulation of glucose metabolic process
Any process that modulates the rate, frequency or extent of glucose metabolism. Glucose metabolic processes are the chemical reactions and pathways involving glucose, the aldohexose gluco-hexose.
Identifier: GO:0010906
Synonyms: regulation of glucose metabolism
Parent terms: is a regulation of carbohydrate metabolic process; is a regulation of small molecule metabolic process
Regulates: regulates glucose metabolic process
